# release of sequestered calcium ion into cytosol by sarcoplasmic reticulum

Organism: Bos taurus
Source: Gene Ontology annotations
Aspect: biological process
Evidence codes: IBA biological aspect of ancestor; IEA electronic annotation; ISA sequence alignment; ISS sequence or structural similarity

The process in which the release of sequestered calcium ion by sarcoplasmic reticulum into cytosol occurs via calcium release channels.

Genes annotated directly (8):
- RYR1 (ryanodine receptor 1): involved in, IBA; IEA
- TMEM38A (transmembrane protein 38A): involved in, IBA
- FKBP1B (FKBP prolyl isomerase 1B): involved in, ISA PMID:12508222
- RYR2 (ryanodine receptor 2): involved in, IBA; IEA
- NOL3 (nucleolar protein 3): involved in, IEA
- TMEM38B (transmembrane protein 38B): involved in, IBA
- CCL3 (chemokine (C-C motif) ligand 3): involved in, ISS
- CCR5 (C-C motif chemokine receptor 5): involved in, IEA

Identifier: GO:0014808
Parent terms: is a sarcoplasmic reticulum calcium ion transport; is a release of sequestered calcium ion into cytosol by endoplasmic reticulum
